# ALX4 (ALX homeobox 4)

Organism: Homo sapiens
Source: ChEA3 tissue library, upper GI
Content: genes co-expressed with the factor in samples of this tissue

Co-expressed genes (300):
HOXD11, SLC9A3P2, SSTR5, RP5-961K14.1, NEK2P4, HMX1, VAX2, HOXD12, XRCC6P2, PSPHP1, EGFR, SLC25A5P5, RP11-989E6.13, ABHD17AP4, GEMIN8P4, KRT9, DUSP5P1, ALG1L6P, C1QL4, TLX1, PAX7, TEX19, MYBL2, FOXM1, MTX1LP,
PPIAP9, CCT5, TIGD3, SCD, RP11-5P18.10, SRP9P1, GTF2IP5, GJA3, RANP1, EIF5A, RP11-262H14.5, IQCJ-SCHIP1, TSSK6, HSPE1P3, YBX1P2, INHA, CDC25B, CRYBB2, POLD2P1, LHX3, HOXC13, ULBP3, KRT8P14, AL021546.6, YWHAZP2,
ANXA2P1, SSU72L5, OR7C2, CHCHD2P8, RP11-540B6.2, VOPP1, COL17A1, ALPP, HDGF, PKM, RP11-146E13.5, PDIA3, KRT74, KLK14, CCT6A, RP11-500M8.7, AC090945.1, AHCY, POTEF, HTR6, SUMF2, FAM201B, HOXC10, EN1, AC018641.7,
PFN1, FSCN1, DEFB126, XRCC6, RP4-641G12.4, HNRNPA3P10, RP11-603B24.2, SSU72L2, LMNB1, FAM53A, PADI3, CHCHD2, RP11-216L13.21, EIF4H, MYOF, YWHAG, HOXD13, FASN, CDH3, PLK1, KRT8P5, GOT2, HMGA1P8, BNIP3P11, SAPCD2,
KRT18P28, EEF1A1P16, ESPNL, FIBCD1, YBX1, TPX2, NECAB2, NCAPD2, G6PD, HNRNPA3P12, TSSK5P, AC078899.1, KLK6, KCNJ5-AS1, GAPDHP38, RANGAP1, HNRNPA1P26, WNT3A, CCT5P2, MCM7, HOXC9, HNRNPA1P59, PRPS1P2, WNT7B, MSN,
DARS2, AJUBA, KPNA2, RP11-571M6.15, GAPDHP65, NUP210, VAV2, LPCAT1, ST13P4, CSE1L, OXCT2, RPSAP76, RP11-61N20.3, LDHA, GAPDHP58, SAR1AP1, GOLGA8K, GAPDHP69, ARTN, RANP6, KRT8P13, ANLN, RP11-244F12.1, CYP2F2P, HNRNPA1P8,
UBQLN4P1, TAS2R38, H2BW1, IRAK1, CHCHD2P2, KLK9, CTC-308K20.3, NSUN2, EMX1, PCNPP1, SPANXA1, SPANXA2, EIF5AP4, ZNF572, PRR25, TVP23C-CDRT4, CCT3, SLC3A2, XRCC6P5, PSPH, CEP55, ST13P13, EEF1A2, CS, KRT8P32,
HNRNPA1P28, ACTL8, HSPD1, SH2D2A, RP3-323B6.1, KRT8P48, RP11-550F7.1, NUTM2F, ARF3, MTSS2, CAPN1, KCNH4, RP11-274B21.4, RP11-390G14.1, ITGA6, YWHAZP4, UGT1A6, PRNP, MMP14, OAS3, SLC7A8, FERMT1, PXN, SPANXC, SCDP1,
TRIM6-TRIM34, ACTBP1, TPI1P2, RPN2, EIF4A1P7, NRG1, POTEKP, RP11-108O10.8, PKDREJ, GAPDH, ZNF488, ACTG1P24, HSPE1-MOB4, RP11-598P20.3, RPL9P29, SLC25A5, TIMCCP1, NUP188, LAMA5, HOXD9, IRX2-DT, CCDC187, RFWD3, RP11-565P22.6, CTD-2033A16.2,
POM121, SENP3-EIF4A1, NKX1-2, EIF3B, HNRNPA3P1, LGALS3BP, ELF4, ALPG, MCM4, UGT1A3, PPP1R26, SF3B3, ANKRD63, ISY1-RAB43, RP11-761N21.2, HSPD1P5, TP53TG5, ITGB4, ISG15, SNRPFP1, RP11-293I14.2, SHMT2, WNT8B, VSTM5, HK2P1,
OLR1, RP11-34P13.16, UCN2, RP11-343C2.11, IMPDH1P6, DAMA-236L13.20, KDM1A, AC096582.9, PKMP5, SETP14, CTB-52I2.4, TUBB4B, RPS2P5, ZNF280A, RCC2, ANXA8, RP11-447H19.1, SUPT16H, KRT8P7, RBMXP2, LY6E, GARS1, KRT8P8, VSX2, CPA5,
TUBB2BP1, CAV1, ACTG1P11, ACTG1P2, SLC7A5, BNC1, CYCSP39, UNC13D, PPIAL4C, SPR, NOLC1, TPD52L2, GART, ZNF890P, LAPTM4B, NONO, TPM3, WNT10A, B4GALT5, ADAR, RP11-651P23.4, MT-CO1, RP11-458F8.1, ANXA2P3, MCM2
